Organism: Arabidopsis thaliana
Source: AGRIS AtRegNet (part 2 of 3)

DAP-seq targets, PMID 27203113, continued:
AT1G01570, AT2G05715, RS31, CER3, FRS9, DL1B, COL3, RP1, TBL27, AT5G46870, CLE5, BGLU8, NAC046, MES8, AT5G12930, AT5G59732, AT2G48130, AT3G57890, CYP78A9, MCM2, CCB3, AT3G16350, AT5G57710, AT5G55340, ATL2,
MYB305, AT1G31450, BT2, AT5G57170, IRT3, CNX7, AT1G62450, AT5G27990, HGPT, AT3G09030, AT1G79600, AT3G13480, AT1G19400, ATL8, AT5G17100, AT5G10120, MPK5, AT3G14800, AT2G11462, NSP1, AT1G63550, MCM8, GCL1, B73, SHS1,
AT5G02640, AT1G26762, AT5G63130, PAD2, AT1G48120, TMAC2, LHCB4.2, AT3G54800, AT2G47960, AT1G68940, CYCD2;1, AT4G33730, AT5G62960, AT1G15165, AT5G03140, AT3G04050, AT1G77260, AT5G43410, TBL24, RGF5, PES2, BPM1, PERK6, AT4G02360, AT3G59940,
AT1G25530, AT5G21960, AT1G29760, CML41, TRM27, AT3G13510, AT2G07711, MAC3A, AT1G09490, AT4G17440, AT3G21300, CPK31, ARF17, AT2G18570, TET9, AT2G21385, AT2G43800, AT5G07970, AT1G18120, AT3G15240, GID1B, AT3G02640, AT1G04930, NPC2, AT2G37580,
AT1G28620, AT3G01850, AT5G17070, SUT2, AT5G20970, MGT7, AT5G49700, AT5G20885, PDX1.1, AT2G22802, AT5G60430, AT5G49334, TPS12, AT1G32760, AT3G60380, CUC3, NFU4, AT4G16630, AT1G69252, EDA3, scpl20, AT3G50230, MDAR1, HCEF1, IAA29,
KAT1, GNL2, PDLP6, AT2G39795, AT1G22600, EME1B, AT1G18910, AT2G47830, SP1L5, AT4G10030, OFP10, AT5G56980, CNI1, AT5G35570, ATG8H, RABA3, AT5G28469, AT1G69550, emb1129, GSA1, AT3G57580, AT4G29400, AT1G54500, AT2G23120, ECI1,
NIC2, PUR5, AT4G16500, AT2G39360, AT3G44950, sks11, G2484-1, UNE17, ABCG39, AT3G09870, AT2G21180, ATBETAFRUCT4, AT1G54280, AT2G34170, AT4G18380, EMB3103, AT1G49500, AT5G48970, AT5G14210, AT5G25080, AT3G22810, ZF14, AT1G16022, ABCG5, AT4G27790,
AT2G26240, BBX21, WRKY40, AT2G41870, AT5G15480, CIPK12, AT2G32070, AT2G38630, AT2G14860, HLS1, AT5G57010, AT5G11900, FDM3, ZF1, AT1G72160, Phox1, AT4G23530, CEL3, TOM22-V, AT1G28600, TOM3, TINY2, AT3G53980, AT1G75860, AT3G01950,
AT4G28650, AT2G01990, CPSF73-II, WRKY6, PUB15, AGP11, PnsB1, AT5G11990, AT4G23080, AT3G47670, AT4G19240, PP2C52, AT5G51500, AT3G06125, BT1, AT1G08610, COPT3, AT5G64640, PAB4, ACBP5, PUB39, IQD31, BEE1, AT3G12502, MUR3,
AT3G01085, AT3G03580, NIP5;1, AT1G66245, AT2G07400, AT5G59450, SAPX, AT5G05090, AT4G04601, EP3, BBX12, AT3G23970, NAC032, TSK, EGL3, VTC2, AT5G25950, EMB1789, LHCB4.1, AT2G39980, MIR844, AT2G44340, AT1G47435, BGLU36, ESP,
SPA3, NEK6, ERS2, HB22, AT5G51670, AT3G51130, AT3G13950, SEF, BGLU1, AT2G42040, PRA1.E, AT5G17350, AT5G24570, AT3G50685, NATA1, APK4, PFK4, AT3G05100, AT1G32950, AT5G27980, OXS2, AT2G25800, AT3G59890, iqd32, AT5G27810,
AT5G07950, EDA18, BGAL2, TUA5, AT5G01790, AT1G71850, MOT2, pEARLI4, AT3G29570, ABC1, AT3G18930, AT4G14135, ProT3, LYK4, AT1G20690, AT3G25030, AT1G48970, AT4G22110, SVR1, PRN, AT1G11210, AT4G36850, GGP1, AT5G45640, ZYP1b,
PCL1, AT3G52490, TPLATE, AT1G72500, AT1G64380, AT4G24760, AT5G07710, OPT1, CYP94B2, KNAT3, PREP1, AT3G03855, COBL5, UPS4, GH9B1, AT2G19650, GLE1, AT5G26680, AT5G55010, AT3G23160, emb2394, CYP86A4, AT5G01460, NAC075, TAF13,
AT1G62240, AT2G31560, AT1G23220, AT3G17140, AT2G15318, AT1G07870, AT1G18440, AT3G04732, AT3G51950, AT1G54460, AT4G01400, AT1G66180, AT1G53163, AT4G32330, AT3G18250, AT5G46080, AT5G28550, AT3G10470, AT3G25960, PYL13, TOR, RPN1A, KAN3, AT5G38990, AT5G66840,
AT1G30800, MIR779, ROXY1, IAR4, TRM15, DL1D, AT4G00590, AT1G80380, AT1G34640, AT5G65340, AT1G04800, RIC6, AT5G23250, XYL1, AT4G19140, GMD1, AT3G44970, AT5G28237, ACS8, AT3G03890, AT2G21680, AT3G13500, RD22, AT3G50650, CAF1b,
AT5G11700, AT5G03030, AT3G61420, HDG1, GSL05, AT5G27220, AT2G47680, AT4G01240, AT4G06594, AT5G62560, AT2G02835, CTR1, BLH3, AT5G19570, BZR1, AT1G51410, UBP1A, BGLU16, APG1, AT5G12940, AT4G01110, TIM44-2, BHLH100, AT1G52000, AT1G04660,
ROPGAP3, CRK20, AT5G41670, AT1G80290, MAKR6, RPT1A, AT5G22440, CPN20, AT3G63095, AT5G65660, MIR168b, MUR4, LAS, IQD22, AT4G29780, AT1G78860, MCM10, NTRB, OXA1L, HB16, AT3G17580, MIR408, LECRKA4.3, AT1G78850, PUP14,
AGP7, AT3G50682, AT5G42635, GalAK, FRO1, PP2C5, AT3G48240, AT1G63340, AT1G55440, AT3G18535, AT3G09580, AT4G18670, EDE1, AT4G36010, AT3G58450, AT2G38480, AT3G06170, AT1G67875, ARI7, AT5G53770, AT2G42425, AT5G61350, AT2G19980, AT4G31890, AT5G37620,
AT1G79630, NRT1.8, AT4G02325, AT4G28410, AT2G20495, SK41, AT1G33970, NAC042, KNAT7, AT5G55330, AT3G60520, AT1G68270, ERF53, AT2G46930, AT2G33410, LBD20, AT2G04790, AT5G24340, AT1G55430, ACBP4, KAT5, AT5G38400, AT4G00030, HON5, EXO70H7,
MYB25, WPP2, AT4G18540, ZIP5, AT1G01350, AT4G00530, UMAMIT16-psi, AT3G26782, AT5G49530, APL, AT3G43520, MIR166a, NAC089, AT3G47400, AT5G16550, AIG2L, AT5G41760, EER5, GK-1, AT5G08400, AT4G27220, UMAMIT17, AT2G05580, AT4G36660, ATGP4,
BLI, AT4G17718, MYB104, AT4G08580, AT3G53065, SWEET9, AT5G01050, AT1G14090, AGO3, AT5G50012, AT3G03070, AT5G46890, AT1G43810, CSDP1, AT2G24560, AT5G17930, BRXL4, PDC2, AT4G02420, AT4G23271, HEME2, AAE1, AT5G21080, AT1G21490, AT3G58630,
AT5G19221, AT1G33811, AT5G24320, AT3G24840, MYBR1, AT4G31020, SKS6, PPDK, AT3G33055, GRF4, AT1G32890, AT3G49645, RBOHA, AT2G45220, AT1G57740, AT3G51980, AT4G24310, HAC5, AT1G28580, CYP78A5, AT4G23740, RL6, eIF6A, AT3G60238, AT5G38710,
AT3G03670, AT2G15320, AT5G13560, AT5G18850, AT4G22640, SCRL11, AT5G20870, AAP5, AT1G03022, AT2G24230, AT2G32490, SAP7, AT2G31585, HB-1, MPK12, ABCG33, AT1G16770, AT3G03990, AT2G34655, AT5G07140, AT5G11940, SRS7, AT4G38825, AT5G42850, AHG2,
AT5G57310, AT1G78260, GolS1, GLIP2, AT4G16750, AT4G08710, AT5G61530, STY8, AT3G21950, SOS5, AT5G37795, AT3G26510, AT3G14067, AKINBETA1, ICL, DWF4, AT4G09587, AT4G19390, AT5G28280, AT1G08845, TGG3, AT1G27030, LEA18, GLX2-5, AT3G52800,
AT3G01730, AT3G42150, LHCB3, AT4G14819, AT1G76610, AT5G59760, AT5G27690, GATA9, AT5G19680, RAPTOR1, EXLA3, SULTR1;3, AT2G44730, ASHR2, UBC9, RPT2, AT1G73610, AT3G55690, AT4G02660, ASA2, P1R3, AGL103, AT2G40360, AT4G12650, AT5G61290,
AT3G14172, AT3G06620, PSBP-1, AT3G56460, AT2G35155, AT5G42860, SAUR26, AT1G43245, AT3G57400, ATHB13, AT1G73480, AT1G64700, NAC028, AT2G45810, AT1G23180, AT3G56770, AT2G22820, AT5G48655, AT3G43583, ECR1, AT1G27150, AT1G14990, MIR171b, CESA6, LEA,
ATL9, RIE1, AT5G67000, AT2G42320, AT5G43680, AT5G11720, AT4G24600, ESE3, PWP2, AT5G44220, MAPKKK16, 4CL3, AT5G58750, MGD1, ERF9, ERD7, PFC1, MYC3, AT2G47440, PIL5, AT5G50010, LSU3, UMAMIT20, AT2G38010, AT4G37380,
AT4G23540, DRT100, AT5G57070, AT1G12890, AT5G55070, AT2G35580, AT5G02870, AT2G46690, WCRKC1, AT3G06778, AT5G26590, AT5G66650, AT2G45685, AT1G21790, AT3G53190, QUL2, AT5G20560, CIB1, AT5G07020, AT1G61255, EDA10, QUL1, AT2G27580, AT2G05995, AT2G37110,
AT4G18570, AT3G21755, AT1G23300, AT4G34910, AT3G01560, AT5G62280, AT4G34500, AT1G20280, AT3G01430, RABB1a, GPAT4, AT4G28080, ORC5, AT1G04985, AT2G38100, GATL2, AT1G18610, LECRKA4.2, AT1G09580, AT1G11550, XT1, AT1G20500, AT4G13070, BGAL3, TEL1,
AT2G11930, EXPA12, GIK, MENG, CYP71B5, AT4G25620, AT5G46195, AT1G11220, AT5G24000, AT4G23420, TCP4, GUS2, AT5G10040, AT3G57470, BAG3, NPL41, AT1G69860, AT3G09310, AT1G48340, AT2G41800, AT5G54630, CYP724A1, AT2G18193, FPF1, AT2G21920,
LGO, PIN3, AT1G24600, BBD1, AT5G64160, AT1G22480, AT2G46735, AT5G07760, REV, CPK16, CPL3, AT5G47660, AT2G15640, scpl25, AT4G14500, AT1G79030, AT1G71950, MYB56, PMAT2, AT2G27500, AT3G27360, AT5G20810, AT1G07128, AT5G10830, CORI3,
AT5G53050, PLA-I{beta]2, AT4G36970, AT3G57340, AT4G01200, AT3G30737, AT1G73240, AT4G18900, AT2G46300, AT3G06890, AT2G05980, AT2G21190, AT5G58530, ILR2, AT1G74680, AT5G47570, CSY3, MCT1, CYP86C1, AT1G26940, AT1G80000, AT1G76720, ROH1, WSD1, AT3G58520,
JAZ12, LFR, TCP14, AT1G79740, AT1G67920, AT1G76020, AT1G11850, AT2G01580, AT1G26921, AGC1.7, JAC1, SSL2, AT3G28915, AT3G62570, FIO1, APS1, GAUT10, OEP16-1, CYP91A2, AT5G13810, ENODL14, AT2G01680, MS5, AT1G67750, AT2G34380,
AT4G07370, AT5G42050, AT3G50140, AT2G34250, GLP9, AT1G05030, AT5G61412, AAE5, PUB9, AT2G40990, CP1, FMO GS-OX4, YUC7, PEX1, AT4G15700, GAD2, XTH7, NEK3, AT3G04010, JP630, XTH24, AT3G51230, AT5G61330, AT3G23770, MSH3,
APY2, AT4G34975, ALB1, NIG, AT1G63810, AT4G20210, AT1G08210, OFP16, AT2G31460, AT2G27935, AT4G05497, AT4G14300, TMM, AT3G04660, AT3G14830, AT5G41850, AT2G42490, CAF1a, AT1G14780, AT3G49300, AT5G24155, AT1G31175, AT4G36090, AT3G07120, MES7,
AT5G06330, AT3G03000, UMAMIT12, AT3G22142, AT5G25360, TIC, CYP81F2, NDP1, AT5G08060, AT2G03230, AT2G28370, GL3, AT5G40720, CEV1, AT2G26692, AT1G69790, YKT61, AT2G24310, GAUT6, SLD2, AT1G07901, AT1G14580, TGA3, AT1G33860, AT3G29510,
AT4G32190, AT5G04420, AT1G16520, AT2G09800, SUN1, AT4G22580, AT4G01985, AT3G20820, 4CL1, AT5G53330, AT1G33260, JAZ3, DAA1, AT5G60820, AT3G17950, AT2G34290, AT1G20740, DEAR3, AT1G44224, AT2G04280, AT1G32290, UCN, PME3, AT3G44798, AT1G01471,
AT2G45820, YUC4, AT1G61640, AT5G48780, AT2G12380, AT3G57640, PAP21, AT4G25730, AT5G49665, UMAMIT43-psi, GRP2, LARP6a, EXL4, AT5G22840, AT4G18650, CAT3, AT5G64790, BT5, AT2G35470, p24delta5, NAD-ME2, AT1G13970, AT3G03550, CUC1, HSFA3,
AT3G54450, AT5G64250, TPPI, STT3A, MIR390a, AT5G45730, AT1G18360, AT1G32190, AT2G37310, GCS1, BCB, CEP3, AT1G20990, AT4G25433, LYM1, AT3G57780, PA200, AAT, CUE1, AT1G11770, AT1G33250, AT4G02940, AT1G53400, AT5G19095, PHB4,
LYK5, RAB8C, AT1G45163, AT3G42950, HB34, AT3G28840, AT5G44710, AT4G27840, BGLU7, MPK10, AT5G23930, AT4G38120, AT1G02040, PHT4;3, JRG21, P58IPK, AT3G06410, JAR1, AT2G28220, AT5G18970, AT3G15480, SAUR9, MPK4, AT1G05310, AT5G46820,
CHX14, AT5G12323, AT5G48560, AT3G49440, PSAD-2, FLA17, PUT2, APEM9, AT3G19910, AT4G16670, AT4G17560, AT3G21215, AT3G42148, CTF18, AT1G80180, PP2-A11, PPa4, MIPS3, AT3G60897, MKK6, GRF2, AT3G24240, HCF243, BUBR1, AT5G05300,
EFR, AT5G51320, ARGAH1, AT4G11290, AT1G26100, GRP4, RMA1, AT1G30720, AT4G29690, AT2G28810, AT3G29330, AT3G53840, MCM9, AAE14, AT5G04710, AT5G02140, AT1G11740, AT5G40150, TH8, AT4G17990, AT2G30830, AT3G15530, AT4G08145, AT2G14255, BUB3.1,
ALA2, MRH2, TIM50, AT1G47440, AT2G35570, AT1G17270, AT3G02010, AT2G28600, AT5G46610, SVL2, ARP6, AT2G28507, AT1G61660, AT1G24290, AT5G21110, AUF1, RUP1, YAO, TMT2, UMAMIT44, AT4G27240, ROPGEF1, AT4G10370, AT4G24610, CKX2,
PERK13, RPA32B, AT2G32380, PSAD-1, AT1G32860, AT4G34750, AT2G39710, AT2G46580, ELIP2, AT3G21320, PARC6, AT3G62810, AT2G20930, AT3G52630, AT1G07200, AT1G02810, FRS5, AT1G27040, IBR10, AT2G26455, AT2G36950, AGL99, AT2G25964, AT5G19025, AT1G35200,
AT4G00890, AT3G55700, AT5G16960, AT5G41810, IRX12, AT1G68470, PYL6, AT1G07615, ERF6, CSLD2, XDH2, AT2G11950, ERD3, VEP1, AT5G05250, AT1G72140, AT1G16705, AT4G18680, AT1G24620, UMAMIT11, AT5G65300, CSLD4, AT3G43180, AT1G15130, AT1G02660,
FH3, AT3G50390, AT1G29100, AT1G27020, SIP1, AGL98, AT5G67010, ALATS, AT3G33127, PAP15, FAR5, AT1G18191, PUB12, AT3G45400, AT5G39730, HAT22, AT3G29680, AT1G26270, AT2G47370, ENODL17, AT1G26650, AT4G19820, AT3G14120, SLP2, AT3G54510,
AT4G17470, AT1G80580, AT3G26950, AT2G46170, AT1G56100, LTP4, AT2G18070, AT5G47460, GlcNAc1pUT2, AT4G21323, LAC3, AT5G10900, AT5G62660, AT3G16330, MES5, MAN1, AT3G01490, AT1G30780, WDR5a, ATHAL3B, AT5G66860, BOP1, AT3G02290, AT5G01881, DIC3,
AT5G60700, MGT4, AT3G23360, AT3G44140, AT4G10230, AT2G02060, AT3G01400, FU, MEE21, CINV2, AT4G10520, AT3G17120, CYP77A4, LOX4, ABCG29, BETA-VPE, AT4G10940, AT1G15450, AT3G14240, AT5G21020, BSK6, TIP3;1, AT5G50020, AT5G21940, AT2G20740,
ACOS5, AT1G45688, AT1G69580, SUC2, AT5G66770, EXP3, iqd21, AT4G17680, AT4G27560, AT4G05260, LHB1B2, CSLB06, ARF1, AT1G16840, AT4G22360, AT4G04635, SRC2, UBP27, EIF2, PIN4, AT2G05753, GLP10, ERD10, AT1G22410, GRF9,
AT3G01175, APY1, AT2G36571, AT1G68568, AT3G28820, MKK7, AT1G72070, G18E, AT4G20830, AT5G25210, AT5G33175, AtATG18a, ABCB9, AT1G65020, AT4G32480, AT1G19880, NRAMP2, AT4G14200, UPM1, KEA6, AT5G43020, AT3G19690, JKD, AT1G76360, MYB48,
AT1G21326, XTH32, ERF8, AT3G28430, BRD4, AT3G61826, ABCG15, KCS11, AT1G71410, VLN3, GAE3, AT1G31080, AT4G24805, PGM, RLP15, THFS, AT1G27090, AT5G44630, AT1G49580, TRM33, AT3G25480, AT2G42990, AT5G06440, SMC3, CLE27,
AT4G12980, emb1796, ERO2, AT5G55855, ATGLR1.2, AT1G24405, CAK1AT, PGY2, AT1G55390, AT1G28281, AT1G21140, AT2G44830, AT2G35840, AT3G28590, AT5G16040, AT3G13310, AT5G21100, AT1G35790, UGT85A5, MYB52, AT4G39550, AT1G64890, HOL2, AT3G03920, SSP5,
AT1G01225, AT3G14870, RAB18, AGD8, RPL15, AT2G23450, AT1G25430, AT1G53633, AT2G17140, AT4G06550, AT1G10640, AT3G19340, AT2G05770, AT3G47250, AT1G11360, AT1G72700, AT1G64500, CRF1, AT1G17680, AT3G05155, CEF, MSR1, AT5G49170, AT1G68552, AT3G27210,
AT4G22320, AT1G01453, sks15, BLH2, AT5G57570, AT1G73860, AT3G28321, QUA1, FAC1, AT5G53905, AT3G55760, KDR, PAG1, BPC6, AT4G29020, AT1G09750, AT1G36150, AT4G02425, AT1G61850, AT2G36090, AT4G07965, AT1G08900, AT5G59170, AT3G55960, AT3G07940,
RBP47C, PAP8, AT1G08390, NAC060, AT1G29465, AT5G04170, LCR69, AG, AT5G36900, ATRER1C1, SPL9, H2AXA, AT1G06980, AT3G18310, PUM4, KPHMT1, AT1G15190, LCR25, PDC3, IBH1, AT5G09711, AT1G72810, HON4, ILL6, HEC1,
WAG1, PTB1, AT5G66150, AT5G23212, AT1G78310, AT3G60965, AT4G01700, AT3G23420, AT3G49270, RRP41, AT5G35160, RCE1, AT3G56260, RCAR3, AT1G01540, RD21A, MPK11, AT4G10695, AT5G60250, ATM, NP3, AT5G22310, AT1G16860, AT1G37036, AT4G33940,
AT1G50040, EMB25, AT5G54400, AT3G16670, AT1G29790, AT2G31590, EFE, AT5G63930, NRT1.6, CK1, AT3G07860, GLX1, AT2G27700, DDF1, AT3G10760, RGP5, AT1G04670, AT4G01640, AT5G28865, AT1G17147, AT3G06470, AT1G64760, AT3G17550, AT4G15730, AT1G50780,
AT3G15180, AT5G11850, MSL9, AT3G27965, AT1G73940, AT5G01110, AT2G21045, DLAH, AT3G52710, CLE13, NET1B, NKS1, AT3G07760, AT1G52100, SFC, AT3G19370, AT5G08450, AT4G37420, HDA18, AT3G10440, AT3G51632, AT5G27370, CEJ1, SULTR3;2, NAC102,
BG3, AT5G60320, AT5G44080, BGAL10, AT3G07350, AT5G49180, AT3G13740, ML3, NCED2, AT5G53480, AT1G04430, AT2G20060, AT5G58375, AT1G75620, ZFP8, UCH1, AT2G14245, AT5G63390, AT5G06050, AT1G68500, CAT5, DGL1, AT2G17695, AT2G22590, AT1G68585,
ZFP5, AT4G15620, AT1G30280, LGT9, AT2G40480, XSP1, CESA1, RKL1, AT1G35210, AT3G23170, AT3G61721, ZKT, FD3, CSY1, HCF136, AT5G01595, AT5G57080, GATA2, AT4G19430, GATL5, AT1G30760, BG_PPAP, AT1G75360, AT3G13040, AT3G26590,
AT2G14846, PR5, COR413-PM1, AT3G43270, scpl48, KAK, AT2G12980, AT1G78040, AT4G13100, MDAR6, AT1G22720, HAT14, AT2G02680, ATG6, CYP81D5, AT5G64735, NDA1, AT2G28590, AT5G22070, STY1, AT1G49650, WOX12, PEN2, GLT1, ERF15,
PYD4, CYP71A19, PMT2, AT5G20110, AT4G15650, AFP1, CRT1, AT5G44040, AT1G01840, AT5G62720, AT4G09580, UTR1, AT2G42920, CHX21, MIR172b, TSB2, AT5G14680, AT1G08270, AT1G35710, AT3G19460, AT4G34630, SPL8, GRP14, AT1G72100, AT1G21770,
BZO2H1, AT4G23915, GTE7, AT5G17795, ETP1, emb1997, AT1G27210, AT5G64090, AT5G25425, C/VIF1, AT1G55160, AT2G02570, COX6B, SPIK, RCF3, HSP23.6-MITO, FY, MOL1, PLPB, EDA9, RGP2, XTH8, AT1G54200, AT3G28865, PME38,
AT2G23540, TCP9, AT1G52800, AT2G01008, AT4G21570, PP7, OGG1, AT1G66360, RAP2.10, AT5G59385, AT2G24650, AT1G80230, AT1G27990, AT5G33382, AT1G20132, PSEUDOSRKA, NSI, AT1G55880, AT3G13882, AT2G31018, RAP2.9, OFP1, AT3G22490, AT4G20820, HMT-1,
AT2G32170, SR1, ATU2AF35A, COPT5, AT5G37980, NUDX26, AT1G22610, RAB11c, AT1G24530, SBT4.12, AT4G02540, AT4G19270, SK19, AT2G38520, AT1G71170, GSR2, AT2G41610, AT4G30150, LOG1, AT5G51560, AT4G40070, MLP28, OPT4, AT2G42310, BTI3,
AT5G01420, AT3G21620, AT5G03130, AT2G14220, AT1G33680, OFP12, AT5G62890, XLG2, AT4G13590, AT2G35387, AT3G03726, AT3G22970, NUDX13, WRKY58, AT3G53930, AT1G68960, AT1G77280, AT2G30020, WIN1, GTR2, AT1G19110, AT4G02100, AT3G44430, AT2G35345, VOZ1,
AT3G32389, AT1G67570, AT1G20750, AT1G62333, AT3G01810, Plsp2A, GEK1, AT5G36100, AT1G12380, MAGO, PTL, AT1G35430, GEX3, AT2G20590, AT1G42480, ADT1, APRR4, MORF6, MC1, AT1G71780, MCA1, SK32, AT1G06265, AT4G13370, AT5G01175,
RUS1, PLA-I{gamma}1, TSD2, AtRZ-1c, AT4G13400, AT2G47844, AT2G38590, TRM10, PAP25, TTN1, AT1G34281, AT1G50290, AT3G45256, AT3G55350, CSLB04, AT4G18660, AT3G20260, MYB73, AT1G11125, OMTF3, AT1G18990, BGLU17, REF6, ATPMEPCRB, BDG1,
SPL1, IRE1A, FSD1, AT5G02460, AT4G05030, AT4G00467, EHD2, EXPB3, EMB1467, AT1G55820, UBQ10, AT1G64385, CRF12, PFK2, LPPgamma, AT4G02655, AT5G08580, TRM9, AT1G20730, AT5G38600, ARR4, NTMC2T4, AT5G35960, GH9C3, AT4G10540,
AT1G74640, PTAC9, YUC11, XIA, SCRL20, PME61, PCK1, AT1G51300, AT3G50380, AT2G39210, AT2G35070, AT5G58400, AT3G16370, AT5G55180, MTHFR1, KLCR1, AT1G01930, AT3G61750, PYL12, ARF10, BME3, ERF4, AT5G45700, AT1G19835, AT5G59662,
AT1G75000, AT2G36130, AT4G18030, SUN2, AT4G19970, AT4G01000, AT2G38000, MAP70-2, YLS5, FIM1, RTNLB3, IPT6, AT1G31300, BGLU45, AT4G14740, HPR, AT3G02930, TCP1, NIC3, AT1G34100, TOM2A, ZFN2, WUS, BEE2, AT5G27345,
MCM4, AGL42, AT1G11145, AT5G40540, AT1G50920, AT5G06270, SYP61, AT2G22795, CID9, AT3G49925, CCR1, cPT4, AT3G55430, AT2G15880, AT1G30960, ACO2, WRKY42, AT5G05820, sks5, AT5G20820, EXO84B, AT5G66815, AT5G46874, AT1G43667, AT1G12440,
GAE6, AT1G12470, MYB31, LSH6, AT1G36395, AT4G10750, DAU2, AZG2, AT1G03920, SPPL5, AT4G36925, AT5G43640, AT2G17630, PMAT1, AT2G44400, AT5G51490, AT3G07150, GLIP1, SYP111, DGS1, AT3G25805, SEP4, CYCP3;2, AT5G14540, AT5G67340,
VHA-A, AT3G57500, AT5G45650, AT2G37000, AT3G18360, AT4G40045, AT1G08315, CHX24, AT1G61780, AT4G00300, LHT2, KIN1, AT5G53020, BLH4, EXPA9, ROC5, AT2G27080, ZFP4, CIP8, AT3G30120, SOB3, MAKR5, AT4G31250, AT5G41900, AT4G21213,
AT1G67860, AT3G03870, GAPCP-2, AT2G46915, BSK11, AT5G38820, AT1G34200, DND1, AT1G64650, AT5G30852, AT3G58860, GORK, AT3G22160, AT2G47890, EDM2, DAN1, AT5G19100, AT4G18520, AT5G67430, AT3G60245, AT5G61495, AT5G57181, AIRP1, AT1G43666, MYB0,
AT5G32450, MIR777, AT2G15440, AT4G37920, AT1G30845, DOF2, SUVR4, PHYB, AT2G06045, AT1G72530, AT5G58570, AT1G72460, AK-LYS1, AT5G62780, CNGC18, CRF2, CRK15, AT1G71980, CHLM, IRX15-L, NAC067, AT1G66460, PKP-BETA1, ALMT9, GALS1,
OCT3, AT4G18250, AT1G27100, AT4G26540, IPT8, AT3G62260, IQD20, HAT9, AT5G18500, CRF6, AT5G17600, NAK, PTAC13, MLP423, AT1G69160, ERF7, AT3G01930, NDL1, AT5G13360, AT4G32272, AT3G61490, AT1G33600, AT2G34585, AT4G09560, AT1G25510,
AT4G24160, YY1, AT2G33250, WRKY22, AT5G12920, AT3G25850, AT2G32320, AT1G11070, AT5G56220, ROPGEF4, DRT102, AT5G03390, AT5G35660, AT5G60260, CYP71A20, CHR11, CIPK25, AT3G55485, AT1G10770, PRP2, LON2, AT1G47900, IBR3, AT5G20550, NEK4,
5PTase14, AT3G07210, WRKY28, AT5G65290, AT5G26730, AT2G13300, ftsh10, RLP34, AT4G26460, TRS120, AT3G49350, MEE15, AT1G54520, AT1G11590, AT1G69150, AT5G11225, AT1G34545, UNG, AT5G35870, AT2G45780, AT5G07570, SUC5, AT2G13440, AT3G01630, AT2G03000,
AT4G17260, AT1G10690, AT1G79245, AT3G56370, PUB38, PIN6, APT3, RLT2, AT5G28700, RBP45A, OCT4, AT1G13470, AT1G80470, AT5G42955, AT4G05070, RBL6, WEB1, LOG3, PETE1, AT5G59305, ERF-1, MTR4, AT3G10510, UMAMIT9, AT5G12850

Transcription factor: AT1G12630
